Transcription factor: ZNF300 (zinc finger protein 300)
Species: Homo sapiens
Database: TransmiR v3, ChIP-seq

Level 1: binding at a predicted promoter (6):
hsa-mir-12136 hsa-mir-6724-1 hsa-mir-3648-1 hsa-mir-6724-3 hsa-mir-8089 hsa-mir-10401

Level 2: binding at a promoter supported by high-throughput data (1):
hsa-mir-6866
